# KLF11 (KLF transcription factor 11)

Organism: Homo sapiens
Source: ChIP-Atlas target genes
Method: ChIP-seq peaks within 1 kb of the transcription start site, averaged over public experiments; at most 1,000 genes are listed

Genes ranked by mean peak score (1000):
CENPA, ABHD2, ZSWIM3, ACOT8, ATP5F1B, FBH1, ANKRD16, SPATC1L, TEPSIN, NDUFAF8, GATAD2A, TOM1L2, DRC3, FLAD1, H2AZ2, AK2, CGGBP1, CCDC61, PDP2, TMEM160, ZNF654, RAB5B, RFX1, RIMOC1, ZFYVE21,
XRCC3, SLC25A25, NAIF1, DNM2, AKTIP, EVI5L, DCAF7, TRAF2, HYCC1, RFX2, STT3A, NLK, ANP32E, DNAJB5, PWWP2A, ARRDC4, NFATC2IP, GLRX5, TUBB4B, HNRNPC, HBP1, RAB3A, IFT27, MAF1, EIF4A1,
CAMTA1, KAT7, TCERG1, FRYL, CEP131, ATG9A, ANKZF1, SPRYD3, CYB5A, FAAP24, CEP89, OSBP, BPGM, NEMP1, KDM4B, TMEM60, PHTF2, MTOR, GPR108, SHKBP1, LRCH4, FBXO24, TCF3, SP2, DIAPH3,
ALKBH7, RBM27, DCUN1D4, HS3ST3B1, ZNF687, ZSWIM4, MYH10, PABPN1, ZSWIM1, IP6K1, STIP1, MRTFA, TOP2A, FRMD5, NF2, PAIP2B, SLC25A42, GATAD2B, PRKACA, TRAFD1, PODNL1, DCAF15, FYN, EIF2AK3, CANX,
ACAP2, LOC101927572, ALKBH6, ZNF141, NUMB, MACO1, ZNF44, NR2C2, TTBK2, ZNF691, RAB11B, ZNF724, CIC, SPSB3, TOM1, MEAK7, RUVBL2, GYS1, NDUFS8, PANK2, PRADC1, CCT7, TDRKH, JUP, KHSRP,
RNF34, G3BP1, KMT5A, ZNF595, RAD51AP2, GTPBP1, UBE2C, ZSCAN32, ZNF174, CYTH2, ZNF143, SPAG7, SFPQ, BCKDHB, ABCB8, SP1, KMT5C, ORC2, ZNF564, ZC3H6, ZMYM5, RFWD3, MIIP, KAT6B, ARL17B,
ARL17A, TMEM94, OGFOD1, NUDT21, WBP1L, KANSL1, GLCCI1, INPP5B, SLC25A28, HIBADH, TOMM40L, KCTD2, ATP5PD, NUDT16, LMTK2, ZNF91, CFAP20, OSBPL2, YIF1A, SPC24, SLX1B, SLX1A, BOLA2B, BOLA2, SLC39A3,
RTRAF, RAB4B, DOLPP1, MED30, ISOC2, BCAS3, TPCN1, DRC10, ASL, GTF2IRD2B, MTMR12, KIF1B, GCDH, RMI2, PXMP4, ZCCHC14, MCCC1, BOLA2-SMG1P6, RUVBL1, CEP68, MLH1, EPM2AIP1, PPM1K, PAF1, BBS12,
CDR2, ZNF875, DDX39A, TXNDC16, GPR137C, CDC25A, TESK2, VEZT, FGD6, CHLSN, COPZ1, PITX2, MTMR4, RRBP1, TBC1D10B, MYL11, RPL18A, LIN52, ALDH6A1, CHD6, STK11, LTN1, C9orf85, ABHD17B, ZNF574,
JPT1, YJU2, ZNF443, SIRT2, NFKBIB, HDGFL2, GID4, ATPAF2, PRRC2B, GTF2IRD2, UVRAG, NOL6, MON1B, RGS9BP, ANKRD27, ZSCAN20, GRK6, OPA3, VCP, C5orf34, RSBN1L, MYH9, SAP30L, PEF1, DDA1,
MPV17L2, KCNAB2, ERCC2, USF3, TMEM205, CCDC159, TMEM53, ARMH1, MMUT, CENPQ, ACTR2, STAT3, MVK, TSACC, CCT3, ACTL6A, PPM1B, LINC02210-CRHR1, COPS7B, ELMO2, SAXO6, NCOA2, TPRN, TOMM40, PRC1,
ZNF718, ACTR1A, SNX32, EPHB3, CDKN3, INTS3, ANKHD1-EIF4EBP3, ANKHD1, RTN4, SCAI, SAMTOR, PRPF8, PPFIBP1, NFE2L1, HNRNPL, DDX49, COPE, TMEM9, HTT, TNRC6B, PACSIN2, XRCC4, TMEM167A, SHBG, FXR2,
CHD8, PDE6D, ATF7-NPFF, ATF7, COQ7, DDOST, DROSHA, C5orf22, PROSER3, HSPB6, MAP3K3, GBF1, GOLPH3L, EHBP1, PCNX3, POLRMT, MSMO1, TCF19, CCHCR1, ENO1, RPN2, MROH8, ZNF77, HGS, ARL16,
ZNF555, TOP2B, DUSP7, YWHAQ, HACL1, BTD, ATP7B, ALG11, PTBP1, MTMR14, PCYOX1L, HAPSTR1, ETV5, NR3C2, MSANTD4, DDX19B, MXD1, ELAC2, ITFG2, ID2, COQ8A, CCNL2, GRPEL1, NGDN, DUSP10,
ZNF563, ATG7, HGH1, ACTN1, RNF5, AGPAT1, HDAC4, ANKRD39, GTF3C5, AARS1, SKA2, PRR11, CNOT3, IVD, STX5, LMAN2L, LENG1, WBP11, C12orf60, LMBR1L, CIT, HOMEZ, CDC23, SLC26A2, AP2A1,
RAB5C, DCXR, CYLD, PRMT1, PGD, PGAP2, PDXP, ZNF626, ARHGAP19, SELENOI, ADGRF3, IER5L, ANKRD54, PC, SPTLC2, RHPN1, HLTF, SLC46A3, PRDM7, OTUB2, ATP5MC1, JPT2, KANK3, TPRG1L, CREBRF,
RAD54L, WASF3, CEP85, ERI3, GNA12, MAML1, INCENP, ZBTB18, CTTNBP2NL, SLC25A33, ATP5IF1, SFXN5, HNRNPA1, CBX5, PNKD, MTHFD1, AAMP, OS9, PER2, GLCE, CHAF1A, FICD, CCDC137, TMEM97, ZNF493,
ALKBH5, SHPK, PCLAF, CTNS, YJU2B, TMEM45A, GET4, ZBTB3, ACYP1, DLGAP5, KHDC4, KATNB1, NUDT2, KIF24, MRPL28, LIN37, NRL, TMEM184C, FHIT, XAB2, PPIA, ATP6AP1, AEN, LRRC45, CENPX,
RPUSD3, EIF5, EXOSC5, BCKDHA, SARNP, ORMDL2, CS, TMEM38A, SMIM7, HJURP, DCAF11, TLE4, DNAAF3, YBX1, CHCHD3, PNPO, STAT2, RBM42, MRPL37, CYB5R5, ZRANB3, R3HDM1, TICRR, DCTN4, RGMB,
CREB3L2, PDCD11, ATP5MK, MTFR2, STARD5, ENSA, UGP2, AP3D1, UBP1, WIPI1, AASS, TYW1B, RELCH, PIGN, CALR, EXOC4, HMGCS1, FAM76A, WHAMM, TROAP, DNAL4, CDK5RAP3, CNNM2, ZNF774, SEPHS2,
XPO1, CEP152, HSPA2, PPP2R5E, BAZ1B, SLC25A38, PPP2R5A, KANSL2, PPP2R1A, MAGI3, TTLL5, ERG28, PLPBP, RNF20, PRMT5, CKAP2L, TRIM45, DAPK3, ZNF726, HSPA5, RBM15, BRPF3, NUF2, ERICH1, NARF,
RPL36AL, MGAT2, EIF1, MEX3C, RPL13A, H2AJ, TIMM44, MORC2, GOT1, MRPL34, ABHD8, WFS1, ZNF823, DNAJC27, HINFP, SIM1, MIEF2, DCBLD2, SP3, HEXIM2, RPLP0, PSMA5, RND1, SLC15A4, ARL4A,
STPG1, NIPAL3, CEP20, ZNF709, SDF2L1, NUDC, ZBTB20, FAM161A, DHODH, SMDT1, FAM185A, MRPL4, BCL2L1, ZNF430, DNAI3, YPEL2, SLC41A1, ITSN1, CRYZL1, SIVA1, DPP3, DAZAP2, AMD1, PLIN3, SEL1L,
TSC1, GFI1B, FER, MPHOSPH8, WDR81, COX8A, DMWD, RBM4, NFIA, ABCA7, IFI27L1, DDX24, TRIM35, PTK2B, STARD3NL, RAB8A, TP53BP1, CNOT1, TMX2, MED19, TRAIP, BUB3, UNG, PDK2, POLD2,
WDR59, DCAF4, RMI1, HNRNPK, SENP2, PHPT1, CBX8, KCTD9, CDCA2, NXT1, BDH1, ZNF138, RAB40C, PRR13, DPH2, FAM222B, GBA1, WDCP, RAB40B, FAM117A, SUGP2, ARMC6, GDI2, PDIA6, GOLGB1,
RUMY3, UBE2F, FANCF, STK40, RNF4, EIF2B2, GTPBP6, ZNF66, TANGO2, CAND1, ARVCF, ZNF805, LAMTOR4, WASF2, HNRNPR, FBXO8, CEP44, SLC25A3, POLR1D, LNX2, TULP3, PCDH10, VAMP1, FMN1, ZNF211,
TTF2, ZNF682, VPS35, OXR1, ZNF669, SPRING1, RNFT2, ZNF776, KBTBD3, AASDHPPT, RPS6KA5, DGLUCY, SRGAP2, RUMY1, CTH, INTS4, TARS1, ANAPC15, UACA, ZNF17, DHTKD1, ZBTB5, ZMYM2, SFXN3, PDZD7,
TRAPPC11, RWDD4, PMF1-BGLAP, PMF1, SGO2, CDC25C, GPR180, LSM4, SSR3, ING1, CCNG1, NUFIP2, STARD7, MPZL1, MIGA2, RNF13, SRGAP2B, RUMY4, ZNF85, TRAF7, C22orf39, DNAJC14, HNRNPUL1, WDR25, WARS1,
AGFG2, SLC25A19, MAP3K14, TAF1C, CACUL1, DNAAF8, ANKS3, TMEM161A, BZW2, ANKMY2, SLC30A1, RARS2, ORC3, NSMCE1, MCM3, TPD52L2, GABARAPL2, LAPTM4A, ZNF672, PIN1, ANP32A, HSF2, FNBP4, SWSAP1, ZNF441,
SNRNP25, POLR3K, CHCHD2, ARL13B, MATCAP1, DDT, HNRNPAB, RSPRY1, PSME3IP1, CCNF, MANF, RPE, DACT3, CDC20, ONECUT2, BRIP1, TSPAN31, LIX1L, CBLB, METTL13, TCP1, MSTO1, MRPL18, ZNF57, SLC4A7,
TXNL4B, DHX38, LCA5, PLCL1, PAAF1, COA4, KLF5, FAT4, FBRS, GOLIM4, SBDS, CRY2, LMAN2, ZNF799, CEP164, ZFAND4, SOD2, TENT5B, PCF11, KIF22, LRIG1, IL6ST, ASF1B, ADRM1, CNDP2,
GPR158, ZBTB9, GM2A, ZNF771, PLEKHH2, TMEM91, B9D2, SETD5, INIP, ZDHHC24, RRAGC, ACTN3, STAG3, GPC2, ELF2, ERAP1, AP3M2, SPHK2, SLC25A44, UBFD1, EARS2, TYW1, AFG2B, PTPN13, GATM,
ZNF419, PNPLA8, DDTL, PPP3CA, ATP6AP2, SELENOO, GGCT, HINT2, SRGAP2C, RUMY2, MDC1, ZNF43, SARS2, MRPS12, ZNF680, ACAT2, PCNA, MED7, GET3, RSPH4A, MCU, NEU1, NUCB2, DDIT3, SACK1D,
FDXR, SLFN5, ASPM, BMAL1, WDR19, EPB41, TDP1, EFCAB11, TEDC2, HSPE1-MOB4, HSPE1, HSPD1, CROT, TMBIM6, RALB, MYH14, CCDC146, ENTPD7, PKNOX1, USP16, ZNF543, ZWINT, ABL1, FH, ZNF773,
NCK1, FOSB, MPRIP, TMEM170A, SEC31A, MSH5, MTRFR, CAT, LCMT1, PNN, ASMTL, NMT1, DCAKD, ZNF547, TRAPPC2B, SLC1A5, ATG2A, ZNF714, RNF26, WBP1, HNRNPLL, IMMP1L, ELP4, SCAMP2, SPC25,
SNRPD2, QPCTL, MTR, CACTIN, PRPF40A, ARL6IP6, RRP9, PARP3, MEGF9, SFXN2, ARL3, STX7, PMS2, AIMP2, ZDHHC9, HIF1A, HIP1, ZCCHC17, SNRNP40, NET1, FAM86B1, TTC23, LRRC28, HDAC11, SIN3A,
UMAD1, EDF1, ZDHHC5, COX6B1, ZBTB48, THAP9, FMNL3, DENND4A, ZNF599, SRP19, LZTFL1, ATP6V1E1, PCGF1, LENG8, MTF1, MAT2B, PYCR2, SND1, NBPF1, MYO9B, HAUS8, H2AZ1, KATNIP, GTF3C1, TMEM218,
CETN3, BLM, PHKG2, PAX9, KCTD5, ZFTRAF1, TEDC1, TECPR1, RCL1, RPS6KA2, TRIM68, AMER1, COQ8B, OSBPL3, PIBF1, DIS3, ZNF775, KNTC1, EHD4, SHC1, CKS1B, CDS2, HSPH1, ARHGEF9, RBM14-RBM4,
RBM14, CAPSL, NBR1, DNAJC3, ARHGEF18, SLF2, ZNF436, TMUB2, MTRNR2L8, FKBP5, PHB2, MCM5, RAB39A, BTBD10, GRN, PLK3, STYX, OTUD5, E2F3, TRAPPC6A, BLOC1S3, MECP2, SPOUT1, METTL9, CCDC15,
PMM1, ZNF442, PIGA, POLD4, MORC3, SPTBN4, BLVRB, NOC3L, PSKH1, FKBP3, DUSP23, SLC19A2, GPN3, FAM216A, RBMX, BBX, SCAF8, MCM7, AP4M1, TMEM120A, HERC3, TMTC4, SZT2, MED8, PPP6R3
